microRNA set: L-asparagine transmembrane transporter activity (GO:0015182)
Species: Homo sapiens
Database: miEAA, GO Annotations indirect mature

microRNAs (205):
hsa-let-7a-5p, hsa-let-7b-5p, hsa-let-7c-5p, hsa-let-7d-5p, hsa-let-7e-5p, hsa-let-7f-5p, hsa-let-7g-5p, hsa-let-7i-5p, hsa-miR-106a-3p, hsa-miR-122-5p, hsa-miR-124-3p, hsa-miR-125a-3p, hsa-miR-1264, hsa-miR-1271-3p, hsa-miR-1273h-5p, hsa-miR-1281, hsa-miR-129-5p, hsa-miR-1304-3p, hsa-miR-130a-3p, hsa-miR-130b-3p, hsa-miR-141-5p, hsa-miR-145-3p, hsa-miR-149-3p, hsa-miR-155-5p, hsa-miR-16-5p,
hsa-miR-183-5p, hsa-miR-1911-5p, hsa-miR-193b-5p, hsa-miR-1972, hsa-miR-1976, hsa-miR-19a-5p, hsa-miR-19b-1-5p, hsa-miR-19b-2-5p, hsa-miR-202-3p, hsa-miR-204-5p, hsa-miR-211-5p, hsa-miR-2113, hsa-miR-2116-3p, hsa-miR-214-5p, hsa-miR-24-1-5p, hsa-miR-24-2-5p, hsa-miR-29a-5p, hsa-miR-301a-3p, hsa-miR-301b-3p, hsa-miR-30a-5p, hsa-miR-30b-3p, hsa-miR-30b-5p, hsa-miR-30c-1-3p, hsa-miR-30c-2-3p, hsa-miR-30c-5p,
hsa-miR-30d-5p, hsa-miR-30e-5p, hsa-miR-3122, hsa-miR-3135b, hsa-miR-3170, hsa-miR-3176, hsa-miR-3187-3p, hsa-miR-3194-5p, hsa-miR-323a-5p, hsa-miR-330-3p, hsa-miR-3652, hsa-miR-3654, hsa-miR-3658, hsa-miR-3661, hsa-miR-3666, hsa-miR-3675-3p, hsa-miR-3689a-3p, hsa-miR-3689b-3p, hsa-miR-3689c, hsa-miR-371a-5p, hsa-miR-371b-5p, hsa-miR-372-5p, hsa-miR-373-5p, hsa-miR-3913-5p, hsa-miR-3920,
hsa-miR-3922-3p, hsa-miR-3929, hsa-miR-3934-5p, hsa-miR-411-5p, hsa-miR-4291, hsa-miR-4295, hsa-miR-4310, hsa-miR-4423-5p, hsa-miR-4430, hsa-miR-4435, hsa-miR-4458, hsa-miR-4474-5p, hsa-miR-4477a, hsa-miR-4478, hsa-miR-4500, hsa-miR-450a-1-3p, hsa-miR-4520-3p, hsa-miR-4524a-3p, hsa-miR-4524b-3p, hsa-miR-454-3p, hsa-miR-4638-3p, hsa-miR-4639-3p, hsa-miR-4659a-3p, hsa-miR-4659b-3p, hsa-miR-4661-3p,
hsa-miR-4662a-3p, hsa-miR-4691-5p, hsa-miR-4695-3p, hsa-miR-4701-5p, hsa-miR-4721, hsa-miR-4722-3p, hsa-miR-4728-5p, hsa-miR-4733-3p, hsa-miR-4755-3p, hsa-miR-4755-5p, hsa-miR-4757-5p, hsa-miR-4772-3p, hsa-miR-4775, hsa-miR-4778-3p, hsa-miR-4781-3p, hsa-miR-485-5p, hsa-miR-488-5p, hsa-miR-492, hsa-miR-5002-5p, hsa-miR-5006-3p, hsa-miR-500a-5p, hsa-miR-501-5p, hsa-miR-5010-3p, hsa-miR-504-3p, hsa-miR-516a-5p,
hsa-miR-5193, hsa-miR-5197-5p, hsa-miR-519d-5p, hsa-miR-541-3p, hsa-miR-548aa, hsa-miR-548ap-3p, hsa-miR-548as-3p, hsa-miR-548at-3p, hsa-miR-548ay-3p, hsa-miR-548s, hsa-miR-548t-3p, hsa-miR-550a-3-5p, hsa-miR-550a-5p, hsa-miR-551b-5p, hsa-miR-564, hsa-miR-588, hsa-miR-605-5p, hsa-miR-615-3p, hsa-miR-616-5p, hsa-miR-623, hsa-miR-631, hsa-miR-6501-5p, hsa-miR-6513-5p, hsa-miR-6514-3p, hsa-miR-654-5p,
hsa-miR-660-3p, hsa-miR-665, hsa-miR-6727-3p, hsa-miR-6736-3p, hsa-miR-6741-5p, hsa-miR-6744-3p, hsa-miR-6747-3p, hsa-miR-6748-5p, hsa-miR-6749-3p, hsa-miR-6769a-5p, hsa-miR-6769b-5p, hsa-miR-6779-5p, hsa-miR-6780a-5p, hsa-miR-6785-5p, hsa-miR-6787-3p, hsa-miR-6788-5p, hsa-miR-6791-3p, hsa-miR-6792-3p, hsa-miR-6794-3p, hsa-miR-6799-5p, hsa-miR-6811-3p, hsa-miR-6823-5p, hsa-miR-6829-3p, hsa-miR-6832-5p, hsa-miR-6835-3p,
hsa-miR-6855-5p, hsa-miR-6875-3p, hsa-miR-6878-3p, hsa-miR-6880-5p, hsa-miR-6881-3p, hsa-miR-6883-5p, hsa-miR-6884-5p, hsa-miR-6888-5p, hsa-miR-6890-3p, hsa-miR-6890-5p, hsa-miR-6894-5p, hsa-miR-7106-5p, hsa-miR-7154-3p, hsa-miR-7157-5p, hsa-miR-7160-5p, hsa-miR-7162-3p, hsa-miR-744-3p, hsa-miR-764, hsa-miR-765, hsa-miR-766-5p, hsa-miR-7847-3p, hsa-miR-7856-5p, hsa-miR-7977, hsa-miR-8063, hsa-miR-8086,
hsa-miR-876-3p, hsa-miR-877-3p, hsa-miR-887-5p, hsa-miR-92a-2-5p, hsa-miR-98-5p
